Organism: Homo sapiens
Source: Gene Ontology annotations
Aspect: molecular function
Evidence codes: EXP inferred from experiment; IBA biological aspect of ancestor; IDA direct assay; IEA electronic annotation; IMP mutant phenotype

Genes annotated directly (1):
- MVK: enables, IMP (occurs in skin fibroblast; occurs in lymphocyte) PMID:10369261; EXP PMID:11278915; IDA PMID:1377680; IDA PMID:14680974; 6 more

GO term: mevalonate kinase activity
Catalysis of the reaction: (R)-mevalonate + ATP = (R)-5-phosphomevalonate + ADP + 2 H+.
Identifier: GO:0004496
Parent terms: is a kinase activity; is a phosphotransferase activity, alcohol group as acceptor
